Organism: Mus musculus
Source: miEAA, miRTarBase mature

microRNAs (5):
mmu-miR-425-5p, mmu-miR-223-3p, mmu-miR-24-3p, mmu-miR-133a-3p, mmu-miR-7b-5p

microRNA set: Casp9
